Kinase: RPS6KA2 (ribosomal protein S6 kinase A2)
Organism: Homo sapiens
Source: KEA3, prePPI library
Content: binding partners predicted by PrePPI

Interacting proteins (389):
VCP, MAP3K20, CAMK4, MAPK8, SPEG, CLK1, GRSF1, MAP3K7, HIPK2, MAP4K1, MAPK12, MAPK14, STK11, PRKCE, CAMKK1, RPS6, IRAK1, TGFBR1, TLK1, MTOR, CAMK1D, DYRK1A, CCNE1, WEE2, PRKCB,
DYRK1B, MAP3K19, CAMK2B, RPS6KA1, MARK3, SYK, NIM1K, PRKD1, MAP3K3, GAK, PDGFRA, AURKC, IRS2, MADD, MOS, SFN, TNIK, RPS6KC1, STXBP2, ERN1, MAP4K2, JAK3, TRIO, EZR, STAT1,
CDK5, JAK2, MARK2, TAOK3, MAP3K1, SRPK1, LIMK1, HCK, CDC37, CLK3, PRKY, PSKH1, NEK6, CDK3, GRK6, CDC42BPB, RPS6KB2, CDK10, TTBK1, STK38L, HIPK3, RAD23B, PRKAB1, MAPK11, MAPK3,
ILK, PRKCH, CCNY, STK36, PRKAR2A, SHROOM3, ULK2, CDC42BPA, HIPK4, MAPK9, ROCK1, MAPK6, CSNK1D, AKT3, PHKG2, CSNK2A1, ACVR1C, MAP3K8, MAGI1, HIPK1, DYRK2, PAK2, DAPK3, LATS2, MAP4K5,
PRKACB, NQO2, KSR1, IGF1R, ETV1, DAPK1, PDPK1, PLK4, PRKACG, CCND1, NLK, NEK9, MKNK2, CCNA2, PRKCQ, TRIB3, CTNNB1, ABL1, LIMK2, KALRN, CDK17, NRBP2, RAF1, NUAK1, IRS1,
MYLK, CSNK1G1, MAPKAPK2, RPS6KA2, PAK6, MAP3K14, MOK, MAP4K4, MAST2, GRB2, CDK14, CDK18, RPS6KB1, MAPKAPK5, FAT1, PKM, MAP3K11, MAPK7, CAMKV, SIK3, LRRK1, CSNK1A1L, STK17B, RPS6KA5, PLK1,
SNRK, PRKCA, SRC, PNCK, ABL2, MARK4, TGFBR2, MAP3K21, JUN, GRK1, SRPK2, HSP90AB1, CAMK2G, BMX, MAST1, SHANK3, ROCK2, CDK13, ACVR2B, ERBB3, STK31, MSN, DCLK1, GRK2, DCLK3,
BRAF, TSSK4, CCNP, GSK3A, TEK, AURKB, CRKL, MAP3K4, CCND2, MAK, EIF2AK2, PSKH2, PRKACA, TEC, PKMYT1, TSSK1B, PLK3, MAPK4, PRKCZ, CDK15, SBK1, CLK2, WDR20, AURKA, CAMK2D,
FOS, YWHAG, JAK1, MAPK15, STRADB, DCLK2, CDK12, TNNI3K, PLK2, PRKD2, STK3, SGK2, PEAK1, STKLD1, NFKBID, YWHAQ, CDK2, ARAF, PAK4, MAP2K1, CAPN1, PDGFRB, ACVR2A, PRKCD, BCR,
PTK6, ERBB2, PRKCI, CSNK1E, MAP2K2, MINK1, MAP2K3, MELK, ADRB2, SIK2, BTK, EPHA5, SGK3, MAP3K5, WNK2, TRIB2, SHC1, BRSK2, AKT2, CIT, TRIB1, PAK1, STYK1, CSK, DMPK,
GRK7, RPS6KL1, CCND3, MAP4K3, TAOK1, CDK5R1, PIM3, CSNK2A3, FLT1, YWHAZ, STK25, CSNK1G3, FLNC, PKN1, TSSK3, PRKAA2, STK4, SLK, AXL, MKNK1, NEK10, CDKL2, MAST4, YWHAH, CHUK,
STK32C, FYN, HNRNPK, MAPK1, ZMYM5, CSNK1A1, RPS6KA4, PPP2R1A, DYRK4, FUS, CSNK2B, TESK1, AKT1, ARRB2, TBCK, CILK1, SRMS, ULK1, MAP3K10, STK40, PRKAA1, LRRK2, PRKG2, RET, OXSR1,
TESK2, AAK1, NRBP1, MARK1, DYRK3, CDC42BPG, KIT, RIPK1, CDK1, TSSK6, PTK2B, CCNF, PRKG1, PHKG1, EPHA1, CAMKK2, RIOK3, CDK11B, PRKAR2B, LMTK1, DAPK2, MAST3, FGFR2, MAP3K2, EGFR,
ATM, PRKD3, PRKAR1B, PRKX, SMAD3, GSK3B, DUSP10, SQSTM1, STAT3, STRADA, MAP3K12, CREBBP, SHANK1, ESR1, STK38, IKBKB, MAP2K7, CDK16, LATS1, BMPR1B, NUAK2, TTBK2, MAP3K13, HSPA8, SGK1,
NEK3, APP, STK32B, GRK4, INSR, YWHAB, CSNK2A2, CREB1, CCNB1, CDKL1, YWHAE, TSSK2, DDR2, RPS6KA6, PRKCG, GRIN2B, MAPK10, MAP2K6, PKN3, MAPK13, CHEK1, CAMK2A, MAP3K6, ERN2, EP300,
SPTBN1, MAPKAPK3, RPS6KA3, NEK11, L1CAM, NPR1, GRK5, BAD, ROR1, LYN, PXK, MASTL, PAK3, HSP90AA1
